Phenotype: serotonin deficient
Species: Caenorhabditis elegans
Database: WormBase phenotype annotations
Description: Animals do not contain or are unable to maintain a perceivable level of serotonin capable of initiating or maintaining serotonin-dependent cell activity.
Identifier: WBPhenotype:0000224
Parent terms: is a serotonin metabolism variant

Genes whose perturbation gives this phenotype (11):
- cat-4 (GTP cyclohydrolase 1): (allele) WB:WBVar00143773
- ain-2 (ALG-1): (allele) WB:WBVar00250944
- egl-44 (TEA domain-containing protein;Transcription enhancer factor-like protein egl-44): (allele) WB:WBVar00089874
- grk-2 (G protein-coupled receptor kinase 2): (allele) WBPaper00050796
- ptps-1 (Putative 6-pyruvoyl tetrahydrobiopterin synthase): (allele) WB:WBVar00250944
- basl-1 (Aromatic-L-amino-acid decarboxylase): (allele) WB:WBVar00000007
- W02B3.8 (ncRNA): (allele) WBPaper00050796
- ham-2 (Zinc finger protein ham-2): (allele) WB:WBVar00090133
- egl-5 (Homeobox protein egl-5): (allele) WB:WBVar00089533
- egl-46 (Transcription factor egl-46): (allele) WB:WBVar00089969
- bas-1 (Aromatic-L-amino-acid decarboxylase): (allele) WBPaper00004195; (allele) WB:WBVar00000007; (allele) WB:WBVar00095141
